Gene set: abnormal cytokine level
Species: Mus musculus (genes given as human orthologs)
Database: Harmonizome dataset MPO Gene-Phenotype Associations
Description: deviation from the normal levels of any of the non-antibody proteins made by inflammatory leukocytes and some non-leukocytic cells that affect the behavior of other cells (Mammalian Phenotype Ontology, MP_0008713)
Link: http://www.informatics.jax.org/searches/Phat.cgi?id=MP:0008713
Set type: phenotype
Association: gene-phenotype associations from phenotyping studies of knockout mice
Measurement: association by various assays depending on phenotype

Genes (304):
A2M, ACE, ACKR1, ACKR4, ADAM17, ADAR, ADORA2B, AHR, AIM2, AIRE, APBA3, APEX1, ARID5A, ARRB2, ASH1L, ATF2, ATG16L1, B2M, BAG4, BBS12, BCL2L12, BCL6, BRD2, C3, C3AR1,
C5AR1, CARD11, CARD9, CASP12, CASP4, CAV1, CBS, CCL13, CCR1, CCR3, CCR5, CD14, CD19, CD200, CD28, CD36, CD44, CD47, CEBPB, CEBPD, CGAS, CHRNA7, CLCA1, CLEC4D, CLEC4E,
CLEC7A, CLIC4, CPB2, CREBBP, CRH, CSF1R, CTSC, CTSE, CUX1, CXCL10, CXCL16, CXCL6, CXCR2, CXCR3, DGKZ, DHX58, DUSP1, EGR1, ENPP2, F2R, F2RL1, F3, FAS, FASLG, FCER1A,
FFAR2, FLG, FLT3, FOS, FOXN1, FOXO1, FOXP3, FYN, GATA1, GBP5, GIMAP1-GIMAP5, GNAI2, GPR183, GPR21, HCK, HEXB, HIF1A, HNRNPD, HRH4, HSPB8, HTR2C, HTRA2, ICAM1, ICOS, ICOSLG,
IDO1, IER3, IFIH1, IFIT2, IFNAR1, IFNB1, IFNG, IFNGR1, IL10, IL10RA, IL12A, IL12B, IL12RB1, IL12RB2, IL13, IL13RA1, IL13RA2, IL17A, IL17RC, IL18, IL1A, IL1B, IL1R1, IL1RN, IL2,
IL21, IL22, IL23A, IL25, IL27, IL27RA, IL31RA, IL4R, IL5, IL6, IL6R, IL6ST, ING4, INPP5D, IRAK2, IRAK4, IRF1, IRF3, IRF5, IRF7, ITGAD, ITGAL, ITGB2, KIT, KRT1,
LAT2, LBP, LDLR, LEP, LEPR, LGALS3BP, LGMN, LIF, LILRB4, LRRC4C, LTA, LYN, MAGED1, MAP3K14, MAPKAPK2, MARCHF7, MAVS, MC4R, MCAM, MEFV, MEP1A, MERTK, MIF, MIR122, MMP19,
MMP9, MPL, MST1R, MSTN, MTA2, MUC5AC, MYD88, NCKAP1L, NCOA3, NFATC2IP, NFE2L2, NFIL3, NFKB1, NFKBIA, NFKBIB, NGFR, NLRC3, NLRP12, NLRP3, NLRP6, NLRX1, NMU, NOD2, NPY1R, OASL,
OLFM4, OLR1, OSMR, PACSIN1, PARG, PARP1, PCSK1, PDE4D, PELI1, PGLYRP2, PILRB, PLA2G10, PLA2G4A, PLAT, PLAU, PLAUR, PLCD1, POMC, PPIA, PPT1, PRF1, PRKAB1, PRKCE, PTGDR2, PTGER4,
PTPN6, PYCARD, RAB27A, RAMP1, RC3H1, RELB, RHBDD3, RHBDF2, RIGI, RIOX2, RNF128, RORC, RSAD2, RUNX3, S100A9, S1PR3, SAMSN1, SARM1, SCARB1, SELENOK, SERPINA6, SERPINB1, SERPINE1, SFTPA1, SFTPD,
SH3BP2, SIGLEC1, SIRT3, SIRT7, SLAMF6, SMAD3, SMG1, SOCS1, SOCS2, SORT1, SPHK1, SPON2, SPP1, SRA1, STAT1, STAT4, STAT6, STING1, STX11, TBC1D23, TBK1, TBX21, TGIF1, THBD, TICAM1,
TIPE2, TLR2, TLR3, TLR4, TLR7, TLR8, TNF, TNFRSF10A, TNFRSF1A, TNFRSF1B, TOLLIP, TP53, TRADD, TRAF2, TRAFD1, TREM2, TRIM21, TRPM2, TSLP, TWIST2, TXNDC2, TYK2, UNC93B1, USP18, USP21,
VAV1, VDR, ZC3H12A, ZFPM1
